congenital symmetric circumferential skin creases 2
Xenopus tropicalis, Alliance of Genome Resources disease annotations

A multiple benign circumferential skin creases on limbs characterized by folding of excess skin, which leads to ringed creases, primarily of the limbs, intellectual disability, cleft palate, and dysmorphic features that has material basis in heterozygous mutation in the MAPRE2 gene on chromosome 18q12.1-q12.2.

Identifier: DOID:0112243
Synonyms: CSCSC2; MAPRE2-related condition
Parent terms: is a autosomal dominant disease; is a multiple benign circumferential skin creases on limbs
Evidence codes: IEA electronic annotation

Associated genes (1):
- mapre2 (microtubule associated protein RP/EB family member 2): implicated via orthology, IEA based on MAPRE2 (Hsa)
